Organism: Xenopus laevis
Source: Gene Ontology annotations
Aspect: biological process
Evidence codes: ISA sequence alignment

Genes annotated directly (1):
- fgf9.S (fibroblast growth factor 9 S homeolog): acts upstream of or within, ISA PMID:16219985

Further genes annotated to more specific terms (3):
- extl3.S (exostosin like glycosyltransferase 3 S homeolog)
- extl3.L (exostosin like glycosyltransferase 3 L homeolog)
- akt1.S (AKT serine/threonine kinase 1 S homeolog)

GO term: positive regulation of epithelial cell proliferation
Any process that activates or increases the rate or extent of epithelial cell proliferation.
Identifier: GO:0050679
Synonyms: up regulation of epithelial cell proliferation; up-regulation of epithelial cell proliferation; upregulation of epithelial cell proliferation
Parent terms: is a positive regulation of cell population proliferation; is a regulation of epithelial cell proliferation
Regulates: positively regulates epithelial cell proliferation
Child terms with annotated genes: positive regulation of endothelial cell proliferation (1); positive regulation of keratinocyte proliferation (2)
